IMIQUIMOD
Homo sapiens, DSigDB

Evidence: text mining of abstracts

Genes named with it (27):
- CD4 (CD4 molecule): PMID 22147057, 23970605, 20234368, 24262245, 20861346, 20060945
- CD40 (CD40 molecule): PMID 20658529, 20167201, 22028330, 19578865, 24387292
- CD86 (CD86 molecule): PMID 20658529, 20034855, 22693567, 24830413, 20167201, 22028330
- CD8A (CD8 subunit alpha): PMID 20234368, 20426849, 22291181, 20861346, 20060945, 23142776
- CFB (complement factor B): PMID 24807601, 24173202, 24388560, 22031630, 23788834
- CSF2 (colony stimulating factor 2): PMID 22510348, 22510348, 20048335, 20861346, 23382117, 24830413
- IDO1 (indoleamine 2,3-dioxygenase 1): PMID 24218513, 22844124, 21937116, 21937116, 24355457, 21097750
- IFNA1 (interferon alpha 1): PMID 22058422, 23754427, 22249201, 24615767, 23525700, 22733292
- IFNA17 (interferon alpha 17): PMID 20546214, 20145549, 22249201, 25069238, 22838091, 24615767
- IFNB1 (interferon beta 1): PMID 20138374, 25069238, 22838091, 20036355, 20124101
- IFNG (interferon gamma): PMID 23144722, 19843574, 20060945, 20060945, 20308630, 22199060
- IL10 (interleukin 10): PMID 22114725, 20937315, 19998480, 20308630, 22927956, 19578865
- IL2 (interleukin 2): PMID 21554094, 21464773, 21464773, 23144496, 19843574, 23479385
- IL27 (interleukin 27): PMID 23867290, 23754427, 23024273, 23630391, 24824846, 22951726
- IL36G (interleukin 36 gamma): PMID 23754427, 23024273, 24824846, 24808372, 24569709, 24489309
- IL4 (interleukin 4): PMID 21611195, 21458848, 21364926, 24387292, 20821041
- IL6 (interleukin 6): PMID 23330134, 23867290, 22348684, 25034660, 24076340, 20230025
- IRF6 (interferon regulatory factor 6): PMID 23144722, 20051250, 20167201, 22538368, 19578865, 22809727
- NELFCD (negative elongation factor complex member C/D): PMID 24954733, 23630391, 24840876, 23667422, 21611195, 21458848
- OPTN (optineurin): PMID 20375545, 24146965, 20100199, 20456615, 22577802, 24237854
- TLR2 (toll like receptor 2): PMID 22649707, 21165228, 20456615, 19748622, 22262081, 20821041
- TLR3 (toll like receptor 3): PMID 21402711, 20375545, 20051250, 20034855, 22558189, 21460120
- TLR4 (toll like receptor 4): PMID 21402711, 22701453, 24766820, 24155397, 24155397, 20036355
- TLR7 (toll like receptor 7): PMID 22401867, 22052312, 24225049, 24225049, 22058422, 23402811
- TLR8 (toll like receptor 8): PMID 24254490, 24146965, 20051250, 22128302, 21364926, 23885825
- TLR9 (toll like receptor 9): PMID 22058422, 24373725, 20937315, 22844124, 23667422, 20051250
- TNF (tumor necrosis factor): PMID 21658326, 21658326, 20586504, 20230025, 23382117, 22733292
